Organism: Homo sapiens
Source: Enrichr library Enrichr Users Contributed Lists 2020
Set type: gene lists contributed by users
Resource: https://maayanlab.cloud/Enrichr

Genes (64):
CCDC12, EVL, TALDO1, HMGA1, NIPBL, SH3KBP1, DNAJC2, BYSL, IWS1, SMN1, DCAF5, KMT2D, PDPK1, TOR1AIP1, RAB7A, ARHGEF7, GP1BB, SYNPO, CTNNA1, MPHOSPH8, WDR77, NFATC2, RPLP1, SETD2, MPP1,
MBD2, CTNNB1, COG3, IGF2R, ISCU, PDPK2P, NES, SIK3, C3AR1, NUMA1, SPHK2, CCDC6, RNF169, BLVRA, RPS6KA3, PRRC2C, SKAP2, CAPZB, DOK3, MERTK, STRN4, SMN2, MTA1, GAB4, RRAD,
IRF2BP2, RAB11FIP5, PTK2B, PA2G4, AMPD2, BAD, MELK, STMN1, GAB2, SLTM, MSN, PHLDB2, TTLL12, LUZP1

Set: Decreased Phosphorylation
